Organism: Saccharomyces cerevisiae S288C
Source: Saccharomyces Genome Database phenotype annotations

Genes whose perturbation gives this phenotype (2):
- HOG1 (mitogen-activated protein kinase HOG1): null, homozygous diploid, hydroquinone induced chromosome loss (aneuploidy) is absent PMID:20467201
- SWE1 (tyrosine protein kinase SWE1): null, homozygous diploid, hydroquinone induced chromosome loss (aneuploidy) is absent PMID:20467201

Phenotype: chromosome/plasmid maintenance: abnormal (hydroquinone)
Parent terms: is a chromosome/plasmid maintenance: abnormal
